# purine salvage pathway

Organism: Rattus norvegicus
Source: Rat Genome Database Pathway Ontology annotations
Evidence codes: ISO sequence orthology

The salvage pathway of purine biosynthesis allows for the synthesis of purines from intermediates derived from DNA and RNA degradation pathways. This is important because some tissues are unable to synthesize purines de novo.

Genes annotated directly (1):
- Hprt1 (hypoxanthine phosphoribosyltransferase 1): ISO PMID:20005278

Identifier: PW:0000868
Parent terms: is a purine biosynthetic pathway
